# IL13RA2

Organism: Homo sapiens
Source: miEAA, miRTarBase mature

microRNAs (2):
hsa-miR-26b-5p, hsa-miR-148b-3p
